Organism: Rattus norvegicus
Source: Rat Genome Database, Mammalian Phenotype annotations

Genes whose perturbation gives this phenotype (1):
- Lepr (leptin receptor): PMID:33568522

Further genes annotated to more specific terms (1):
- Rbm20 (RNA binding motif protein 20)

Phenotype: impaired exercise endurance
impaired performance during controlled physical activity
Identifier: MP:0012106
Parent terms: is a abnormal exercise endurance; is a fatigue
Child terms with annotated genes: decreased aerobic running capacity (1)
